Adams-Oliver syndrome 3
Drosophila melanogaster, Alliance of Genome Resources disease annotations

An Adams-Oliver syndrome that has material basis in heterozygous mutation in the RBPJ gene on chromosome 4p15.2.

Identifier: DOID:0061179
Synonyms: AOS3; RBPJ-related condition
Parent terms: is a autosomal dominant disease; is a Adams-Oliver syndrome
Evidence codes: IEA electronic annotation

Associated genes (1):
- Su(H) (Suppressor of Hairless): implicated via orthology, IEA based on RBPJ (Hsa)
